synapse organization (GO:0050808)
Homo sapiens, miEAA, GO Annotations indirect mature

microRNAs (564):
hsa-miR-4725-3p, hsa-miR-335-5p, hsa-miR-3689b-3p, hsa-miR-513b-5p, hsa-miR-2116-3p, hsa-miR-3125, hsa-miR-6503-5p, hsa-miR-92a-3p, hsa-miR-8066, hsa-miR-500b-3p, hsa-miR-3928-3p, hsa-miR-3620-3p, hsa-miR-186-3p, hsa-miR-5699-5p, hsa-miR-122-3p, hsa-miR-18a-3p, hsa-miR-4320, hsa-miR-1296-3p, hsa-miR-4433b-3p, hsa-miR-627-3p, hsa-miR-510-3p, hsa-miR-328-3p, hsa-miR-4437, hsa-miR-1273h-5p, hsa-miR-497-5p,
hsa-miR-155-5p, hsa-miR-484, hsa-miR-6819-3p, hsa-miR-582-5p, hsa-miR-4710, hsa-miR-550b-3p, hsa-miR-3157-3p, hsa-miR-4773, hsa-miR-5008-5p, hsa-miR-1276, hsa-miR-1324, hsa-miR-548bb-5p, hsa-miR-3677-5p, hsa-miR-944, hsa-miR-655-3p, hsa-miR-486-3p, hsa-miR-6731-5p, hsa-miR-8055, hsa-miR-6775-5p, hsa-miR-4641, hsa-miR-106b-5p, hsa-let-7f-2-3p, hsa-miR-3141, hsa-miR-4418, hsa-miR-8485,
hsa-miR-3124-3p, hsa-miR-4510, hsa-miR-6785-5p, hsa-miR-602, hsa-miR-7109-3p, hsa-miR-664b-3p, hsa-miR-938, hsa-miR-3915, hsa-miR-148b-3p, hsa-miR-548ar-3p, hsa-miR-548j-5p, hsa-miR-3138, hsa-miR-6790-3p, hsa-miR-664a-3p, hsa-miR-509-5p, hsa-miR-193b-5p, hsa-miR-222-3p, hsa-miR-1228-3p, hsa-miR-665, hsa-miR-4527, hsa-miR-4796-3p, hsa-miR-7854-3p, hsa-miR-5189-5p, hsa-miR-874-5p, hsa-miR-503-3p,
hsa-miR-3606-5p, hsa-miR-548e-3p, hsa-miR-4728-5p, hsa-miR-4495, hsa-miR-4722-5p, hsa-miR-4294, hsa-miR-874-3p, hsa-miR-1248, hsa-miR-197-5p, hsa-let-7d-5p, hsa-miR-548aj-3p, hsa-miR-6886-5p, hsa-miR-548c-5p, hsa-miR-2276-3p, hsa-miR-34b-3p, hsa-miR-4462, hsa-miR-6743-5p, hsa-miR-5589-5p, hsa-miR-6741-3p, hsa-miR-4693-3p, hsa-miR-574-5p, hsa-miR-4323, hsa-miR-1915-5p, hsa-let-7a-2-3p, hsa-miR-6799-5p,
hsa-miR-2110, hsa-miR-548ah-3p, hsa-miR-4306, hsa-miR-1255b-5p, hsa-miR-6722-5p, hsa-miR-374b-5p, hsa-miR-6767-3p, hsa-miR-522-3p, hsa-miR-5090, hsa-miR-3913-3p, hsa-miR-548aq-3p, hsa-miR-4781-3p, hsa-miR-151a-5p, hsa-miR-548x-5p, hsa-miR-7110-3p, hsa-miR-6864-3p, hsa-miR-20a-5p, hsa-miR-3911, hsa-miR-4719, hsa-miR-4674, hsa-miR-493-5p, hsa-miR-30c-2-3p, hsa-miR-4762-3p, hsa-miR-6502-3p, hsa-miR-548j-3p,
hsa-miR-3681-5p, hsa-miR-5003-5p, hsa-miR-6083, hsa-miR-323a-3p, hsa-miR-19b-3p, hsa-miR-6769b-3p, hsa-miR-548ak, hsa-miR-942-3p, hsa-miR-873-5p, hsa-miR-548as-5p, hsa-miR-7-5p, hsa-miR-885-3p, hsa-miR-151b, hsa-miR-4778-5p, hsa-miR-4797-5p, hsa-miR-122-5p, hsa-miR-130a-5p, hsa-miR-548x-3p, hsa-miR-6770-5p, hsa-miR-877-3p, hsa-miR-3916, hsa-miR-374c-5p, hsa-miR-583, hsa-miR-4764-5p, hsa-miR-4689,
hsa-miR-6868-5p, hsa-miR-4450, hsa-miR-3154, hsa-miR-491-5p, hsa-miR-10a-5p, hsa-miR-548ay-5p, hsa-miR-6766-5p, hsa-miR-4786-5p, hsa-miR-1224-5p, hsa-miR-3150b-3p, hsa-miR-183-5p, hsa-miR-651-5p, hsa-miR-548ar-5p, hsa-miR-6847-5p, hsa-miR-526b-5p, hsa-miR-520a-5p, hsa-miR-548z, hsa-miR-211-3p, hsa-miR-548az-3p, hsa-miR-6870-3p, hsa-miR-513a-5p, hsa-miR-6812-3p, hsa-miR-5580-3p, hsa-miR-4723-5p, hsa-miR-17-3p,
hsa-miR-146a-5p, hsa-miR-3074-3p, hsa-miR-324-5p, hsa-miR-1470, hsa-miR-1249-5p, hsa-miR-4745-3p, hsa-miR-548ap-5p, hsa-miR-548b-5p, hsa-miR-4757-5p, hsa-miR-150-5p, hsa-miR-744-5p, hsa-miR-8063, hsa-miR-642a-5p, hsa-miR-26b-5p, hsa-miR-548ah-5p, hsa-miR-4709-3p, hsa-miR-7704, hsa-miR-6499-3p, hsa-miR-6817-3p, hsa-miR-1277-5p, hsa-miR-6124, hsa-miR-7113-3p, hsa-miR-6881-3p, hsa-miR-190a-3p, hsa-miR-19a-3p,
hsa-miR-502-3p, hsa-miR-490-5p, hsa-miR-455-3p, hsa-miR-23a-3p, hsa-miR-4632-3p, hsa-miR-4447, hsa-miR-324-3p, hsa-miR-6858-5p, hsa-miR-15a-5p, hsa-miR-423-3p, hsa-miR-411-5p, hsa-miR-3662, hsa-miR-759, hsa-miR-579-3p, hsa-miR-4516, hsa-miR-511-3p, hsa-miR-6769a-3p, hsa-miR-4711-3p, hsa-miR-2278, hsa-miR-548n, hsa-miR-6780b-5p, hsa-miR-548f-5p, hsa-miR-1185-1-3p, hsa-miR-3689d, hsa-miR-582-3p,
hsa-miR-4716-3p, hsa-miR-3170, hsa-miR-548ad-3p, hsa-miR-5187-3p, hsa-miR-1185-5p, hsa-miR-548ac, hsa-miR-548l, hsa-miR-940, hsa-miR-1-3p, hsa-miR-548d-5p, hsa-miR-92a-2-5p, hsa-miR-5192, hsa-miR-6843-3p, hsa-miR-8085, hsa-miR-200b-3p, hsa-miR-6133, hsa-miR-5584-5p, hsa-miR-1229-5p, hsa-miR-27a-3p, hsa-miR-520h, hsa-miR-6815-3p, hsa-miR-1304-3p, hsa-miR-4684-5p, hsa-miR-6504-3p, hsa-miR-132-5p,
hsa-miR-4763-3p, hsa-let-7g-3p, hsa-miR-129-1-3p, hsa-miR-4778-3p, hsa-miR-548w, hsa-miR-196a-5p, hsa-miR-4731-5p, hsa-miR-548bb-3p, hsa-miR-501-3p, hsa-miR-6744-3p, hsa-miR-302b-5p, hsa-miR-7106-5p, hsa-miR-139-3p, hsa-miR-185-5p, hsa-miR-765, hsa-miR-6859-5p, hsa-miR-34c-5p, hsa-miR-4753-3p, hsa-miR-378a-5p, hsa-miR-891a-3p, hsa-miR-3183, hsa-miR-6871-5p, hsa-miR-3132, hsa-miR-6127, hsa-miR-101-3p,
hsa-miR-6794-5p, hsa-miR-193b-3p, hsa-miR-6892-3p, hsa-miR-6883-5p, hsa-miR-142-3p, hsa-miR-4747-5p, hsa-miR-548a-5p, hsa-miR-424-5p, hsa-miR-3689c, hsa-miR-4760-3p, hsa-miR-4766-5p, hsa-miR-224-3p, hsa-miR-125a-3p, hsa-miR-4685-3p, hsa-miR-3180-5p, hsa-miR-6129, hsa-miR-6793-3p, hsa-miR-520c-3p, hsa-miR-34a-5p, hsa-miR-548f-3p, hsa-miR-7150, hsa-miR-6130, hsa-miR-6515-3p, hsa-miR-1288-3p, hsa-miR-6879-5p,
hsa-miR-4733-5p, hsa-miR-6821-3p, hsa-miR-520g-3p, hsa-miR-548s, hsa-miR-548ae-3p, hsa-miR-4284, hsa-miR-4723-3p, hsa-miR-6788-5p, hsa-miR-4768-5p, hsa-miR-302d-5p, hsa-miR-532-3p, hsa-miR-6851-5p, hsa-miR-3192-3p, hsa-miR-4743-5p, hsa-miR-7845-5p, hsa-miR-8073, hsa-miR-5693, hsa-miR-144-3p, hsa-miR-4428, hsa-miR-3151-5p, hsa-miR-548aq-5p, hsa-miR-4525, hsa-miR-3609, hsa-miR-7-2-3p, hsa-miR-376c-3p,
hsa-miR-548o-5p, hsa-miR-105-3p, hsa-miR-3179, hsa-miR-6796-5p, hsa-miR-374a-5p, hsa-miR-1185-2-3p, hsa-miR-4666b, hsa-miR-1237-3p, hsa-miR-548g-5p, hsa-miR-6128, hsa-miR-6830-3p, hsa-miR-548aj-5p, hsa-miR-6809-3p, hsa-miR-4762-5p, hsa-miR-4644, hsa-miR-3679-5p, hsa-miR-3646, hsa-miR-129-5p, hsa-miR-23a-5p, hsa-miR-6783-5p, hsa-miR-6073, hsa-miR-6890-5p, hsa-miR-548ab, hsa-miR-6760-5p, hsa-miR-4271,
hsa-miR-6863, hsa-miR-4779, hsa-miR-4685-5p, hsa-miR-6815-5p, hsa-miR-545-5p, hsa-miR-656-3p, hsa-miR-548h-5p, hsa-miR-6867-3p, hsa-miR-6886-3p, hsa-miR-124-3p, hsa-miR-5698, hsa-miR-16-5p, hsa-miR-4713-5p, hsa-miR-5010-5p, hsa-miR-6845-3p, hsa-miR-297, hsa-miR-764, hsa-miR-424-3p, hsa-miR-3605-5p, hsa-miR-6797-5p, hsa-miR-4688, hsa-miR-548au-5p, hsa-miR-1243, hsa-miR-3908, hsa-miR-3116,
hsa-miR-1307-3p, hsa-miR-1207-5p, hsa-miR-615-5p, hsa-miR-615-3p, hsa-miR-548ae-5p, hsa-miR-6838-5p, hsa-miR-199a-5p, hsa-miR-4638-5p, hsa-miR-7-1-3p, hsa-miR-3689a-3p, hsa-miR-3149, hsa-miR-6865-5p, hsa-miR-5571-5p, hsa-miR-1236-3p, hsa-miR-500a-5p, hsa-miR-4257, hsa-miR-7155-3p, hsa-miR-6832-5p, hsa-miR-6779-5p, hsa-miR-7111-5p, hsa-miR-6742-5p, hsa-miR-518a-5p, hsa-miR-6855-5p, hsa-miR-6867-5p, hsa-miR-1260b,
hsa-miR-2276-5p, hsa-miR-298, hsa-miR-1247-3p, hsa-miR-3688-3p, hsa-miR-149-3p, hsa-miR-3672, hsa-miR-4758-3p, hsa-miR-378a-3p, hsa-miR-130b-5p, hsa-miR-15b-3p, hsa-miR-4469, hsa-miR-17-5p, hsa-miR-3934-5p, hsa-miR-6758-3p, hsa-miR-6756-5p, hsa-miR-27b-3p, hsa-miR-8089, hsa-miR-5011-5p, hsa-miR-644a, hsa-miR-3663-3p, hsa-miR-2392, hsa-miR-506-3p, hsa-miR-5003-3p, hsa-miR-9-5p, hsa-miR-103a-3p,
hsa-miR-1265, hsa-miR-5689, hsa-miR-222-5p, hsa-miR-548y, hsa-miR-6893-5p, hsa-miR-3120-3p, hsa-miR-3924, hsa-miR-7113-5p, hsa-miR-548q, hsa-miR-23c, hsa-miR-140-5p, hsa-miR-6890-3p, hsa-miR-4698, hsa-miR-4667-3p, hsa-miR-3529-3p, hsa-miR-30c-1-3p, hsa-miR-129-2-3p, hsa-miR-4781-5p, hsa-miR-548i, hsa-miR-548aw, hsa-miR-4784, hsa-miR-6801-5p, hsa-miR-6741-5p, hsa-miR-4667-5p, hsa-miR-130a-3p,
hsa-miR-509-3-5p, hsa-miR-4472, hsa-miR-197-3p, hsa-miR-429, hsa-miR-6798-5p, hsa-miR-6780a-5p, hsa-miR-4285, hsa-miR-4434, hsa-miR-4312, hsa-miR-6857-5p, hsa-miR-203b-5p, hsa-miR-6507-5p, hsa-miR-5002-3p, hsa-miR-15b-5p, hsa-miR-106a-5p, hsa-miR-1275, hsa-miR-6878-3p, hsa-miR-562, hsa-miR-6808-5p, hsa-miR-107, hsa-miR-6837-5p, hsa-miR-551b-5p, hsa-miR-223-5p, hsa-miR-93-5p, hsa-miR-574-3p,
hsa-miR-3714, hsa-miR-6747-3p, hsa-miR-5196-5p, hsa-miR-221-5p, hsa-miR-670-3p, hsa-miR-5582-3p, hsa-miR-6877-3p, hsa-miR-548e-5p, hsa-miR-7111-3p, hsa-miR-4753-5p, hsa-miR-4754, hsa-miR-7855-5p, hsa-miR-1468-3p, hsa-miR-548d-3p, hsa-miR-6721-5p, hsa-miR-5093, hsa-miR-1538, hsa-miR-3065-5p, hsa-miR-4311, hsa-miR-6848-3p, hsa-miR-548a-3p, hsa-miR-559, hsa-miR-23b-3p, hsa-miR-1255a, hsa-miR-4772-3p,
hsa-miR-2681-3p, hsa-miR-147a, hsa-miR-892b, hsa-miR-3613-3p, hsa-miR-3688-5p, hsa-miR-4736, hsa-miR-3690, hsa-miR-5187-5p, hsa-miR-5696, hsa-miR-4793-5p, hsa-miR-5011-3p, hsa-miR-382-3p, hsa-miR-6870-5p, hsa-miR-1250-3p, hsa-miR-6780a-3p, hsa-miR-4665-5p, hsa-miR-4484, hsa-miR-4789-3p, hsa-miR-548ad-5p, hsa-miR-4287, hsa-miR-296-5p, hsa-miR-4800-5p, hsa-miR-4700-5p, hsa-miR-5000-5p, hsa-miR-4638-3p,
hsa-miR-525-5p, hsa-miR-1238-3p, hsa-miR-3926, hsa-miR-527, hsa-miR-30b-3p, hsa-miR-548am-3p, hsa-miR-935, hsa-miR-6849-5p, hsa-miR-625-5p, hsa-miR-6718-5p, hsa-miR-6878-5p, hsa-miR-5703, hsa-miR-3145-3p, hsa-miR-6825-5p, hsa-miR-4302, hsa-miR-942-5p, hsa-miR-153-5p, hsa-miR-548h-3p, hsa-miR-567, hsa-let-7a-5p, hsa-miR-199b-5p, hsa-miR-548am-5p, hsa-miR-23b-5p, hsa-miR-339-5p, hsa-miR-218-5p,
hsa-miR-200c-3p, hsa-miR-3654, hsa-miR-153-3p, hsa-miR-6501-3p, hsa-miR-6831-3p, hsa-miR-21-5p, hsa-miR-9500, hsa-miR-6833-3p, hsa-miR-640, hsa-miR-21-3p, hsa-miR-195-5p, hsa-miR-6134, hsa-miR-6873-3p, hsa-miR-3691-5p
